Organism: Homo sapiens
Source: Harmonizome dataset GeneRIF Biological Term Annotations
Set type: biological term
Association: gene-biological term associations from literature-supported statements describing functions of genes
Measurement: association by literature curation

Genes (168):
ABCB1 ABCG2 ACKR3 ADAMTS9 AHI1 AHR ANG ANGPTL2 ANXA10 API5 ARHGEF4 ARTN BCL2L1 BIRC5 BIRC7 BMI1 BTF3 CADM1 CCL5 CCL8 CCN2 CCNDBP1 CCNE1 CD14 CD34
CD44 CDC42 CDH1 CDK4 CDK6 CDKN2A CDKN2B CEBPA CFLAR CIZ1 CKLF CSE1L CSF1 CSF1R CSF2 CSF2RA CSF3 CTNNA1 CXCL12 CXCR4 DBNL DNMT3A ECRG4 ENG ERBB2
EREG EZH2 F3 FLT3 FLT3LG GDF11 GLS2 GRB10 H2AX HCCAT5 HDAC6 HDGF HGF HMGA1 HOXA6 HOXA9 HOXB4 HOXB9 HSPA5 IFNG IGF1R IL17A IL17D IL20 IL27
IL3 IL6 INHBA INSR ITGB1 ITGB3 JAK2 JMJD1C JUP KIF14 LEF1 LILRB1 LILRB4 LOX MADD MAPK7 MCAM MEG3 MET MIR132 MIR141 MIR145 MIR16-1 MIR182 MIR196B
MIR205 MIR21 MIR23B MIR27A MIR34A MIR93 MMP11 MMP9 MSTN MTA1 MUC16 MYBBP1A NANOG NEWENTRY NODAL NOS3 NTF3 NTRK3 OLFM4 PARM1 PCBP2 PCDH10 PGF PIK3CA PIN1
POU5F1 PPM1D PPP1R26 PRKCB PTEN PTHLH PTPN23 PTPN6 RB1 RBM10 RBM5 RBM6 REG4 RELA RHOBTB2 RHOC RND3 RNF2 SCD SELE SIRT6 SMAD2 SMAD3 SMARCE1 SMC1A
SORBS2 SOX4 SRC ST18 STEAP2 STMN1 TCP10L TERT TFAM TNS4 TP53 TPBG UHRF1 WWOX YY1 ZDHHC17 ZEB2 ZNF148

Set: colony
